Organism: Homo sapiens
Source: KEA3, STRING.bind library
Content: physical partners from STRING

Interacting proteins (107):
- IGBP1 (immunoglobulin binding protein 1)
- PLCG1 (phospholipase C gamma 1)
- PIK3R4 (phosphoinositide-3-kinase regulatory subunit 4)
- PIK3C2B (phosphatidylinositol-4-phosphate 3-kinase catalytic subunit type 2 beta)
- INPP5E (inositol polyphosphate-5-phosphatase E)
- RNASEL (ribonuclease L)
- INPP5F (inositol polyphosphate-5-phosphatase F)
- ITSN2 (intersectin 2)
- PLCD1 (phospholipase C delta 1)
- PIP4K2A (phosphatidylinositol-5-phosphate 4-kinase type 2 alpha)
- PTEN (phosphatase and tensin homolog)
- RIPK4 (receptor interacting serine/threonine kinase 4)
- PI4KB (phosphatidylinositol 4-kinase beta)
- PLCD3 (phospholipase C delta 3)
- DMAP1 (DNA methyltransferase 1 associated protein 1)
- SH2D1B (SH2 domain containing 1B)
- PTK2B (protein tyrosine kinase 2 beta)
- ITSN1 (intersectin 1)
- TTI1 (TELO2 interacting protein 1)
- PIP5K1B (phosphatidylinositol-4-phosphate 5-kinase type 1 beta)
- PIK3C2A (phosphatidylinositol-4-phosphate 3-kinase catalytic subunit type 2 alpha)
- TAF10 (TATA-box binding protein associated factor 10)
- LONRF2 (LON peptidase N-terminal domain and ring finger 2)
- PIP4K2C (phosphatidylinositol-5-phosphate 4-kinase type 2 gamma)
- ATM (ATM serine/threonine kinase)
- INPPL1 (inositol polyphosphate phosphatase like 1)
- INPP5J (inositol polyphosphate-5-phosphatase J)
- CKAP5 (cytoskeleton associated protein 5)
- PIP5K1A (phosphatidylinositol-4-phosphate 5-kinase type 1 alpha)
- PIP5K1C (phosphatidylinositol-4-phosphate 5-kinase type 1 gamma)
- PLCZ1 (phospholipase C zeta 1)
- ETF1 (eukaryotic translation termination factor 1)
- PLCL2 (phospholipase C like 2)
- PIK3R1 (phosphoinositide-3-kinase regulatory subunit 1)
- MLST8 (MTOR associated protein MLST8)
- CDIPT (CDP-diacylglycerol--inositol 3-phosphatidyltransferase)
- PLCB4 (phospholipase C beta 4)
- SUPT3H (SPT3 homolog, SAGA and STAGA complex component)
- PLCB2 (phospholipase C beta 2)
- RPTOR (regulatory associated protein of MTOR complex 1)
- MTMR2 (myotubularin related protein 2)
- PIK3R3 (phosphoinositide-3-kinase regulatory subunit 3)
- FANCM (FA complementation group M)
- RAD1 (RAD1 checkpoint DNA exonuclease)
- XRCC6 (X-ray repair cross complementing 6)
- TELO2 (telomere maintenance 2)
- TADA3 (transcriptional adaptor 3)
- BARD1 (BRCA1 associated RING domain 1)
- AKT1S1 (AKT1 substrate 1)
- WRN (WRN RecQ like helicase)
- PIK3C3 (phosphatidylinositol 3-kinase catalytic subunit type 3)
- DNAJC6 (DnaJ heat shock protein family (Hsp40) member C6)
- PIK3C2G (phosphatidylinositol-4-phosphate 3-kinase catalytic subunit type 2 gamma)
- PLCD4 (phospholipase C delta 4)
- PLCG2 (phospholipase C gamma 2)
- OCRL (OCRL inositol polyphosphate-5-phosphatase)
- MTMR14 (myotubularin related protein 14)
- TNS2 (tensin 2)
- TPTE2 (transmembrane phosphoinositide 3-phosphatase and tensin homolog 2)
- PI4K2A (phosphatidylinositol 4-kinase type 2 alpha)
- GK2 (glycerol kinase 2)
- PIK3R2 (phosphoinositide-3-kinase regulatory subunit 2)
- PIKFYVE (phosphoinositide kinase, FYVE-type zinc finger containing)
- TNS1 (tensin 1)
- FOXL1 (forkhead box L1)
- PLCL1 (phospholipase C like 1 (inactive))
- USP10 (ubiquitin specific peptidase 10)
- GAK (cyclin G associated kinase)
- PLCB1 (phospholipase C beta 1)
- PIP5KL1 (phosphatidylinositol-4-phosphate 5-kinase like 1)
- SLF1 (SMC5/6 complex localization factor 1)
- PLCB3 (phospholipase C beta 3)
- MTMR1 (myotubularin related protein 1)
- RICTOR (RPTOR independent companion of MTOR complex 2)
- MRGBP (MRG domain binding protein)
- SACM1L (SAC1 like phosphatidylinositide phosphatase)
- MTMR8 (myotubularin related protein 8)
- MTM1 (myotubularin 1)
- TPTE (transmembrane phosphatase with tensin homology)
- INPP5D (inositol polyphosphate-5-phosphatase D)
- INPP5B (inositol polyphosphate-5-phosphatase B)
- PIP4K2B (phosphatidylinositol-5-phosphate 4-kinase type 2 beta)
- BECN1 (beclin 1)
- GK (glycerol kinase)
- MTMR3 (myotubularin related protein 3)
- INPP5K (inositol polyphosphate-5-phosphatase K)
- SH2D1A (SH2 domain containing 1A)
- TAF12 (TATA-box binding protein associated factor 12)
- SH3BP1 (SH3 domain binding protein 1)
- SYNJ2 (synaptojanin 2)
- PI4K2B (phosphatidylinositol 4-kinase type 2 beta)
- MTMR7 (myotubularin related protein 7)
- MTMR4 (myotubularin related protein 4)
- SUPT20H (SPT20 homolog, SAGA complex component)
- TNS3 (tensin 3)
- PLCE1 (phospholipase C epsilon 1)
- PLCH2 (phospholipase C eta 2)
- PLCH1 (phospholipase C eta 1)
- SYNJ1 (synaptojanin 1)
- MTMR6 (myotubularin related protein 6)
- A1BG-AS1 (A1BG antisense RNA 1)
- VAC14 (VAC14 component of PIKFYVE complex)
- ATG13 (autophagy related 13)
- MAPKAP1 (MAPK associated protein 1)
- WDR38 (WD repeat domain 38)
- MEAF6 (MYST/Esa1 associated factor 6)
- RAD50 (RAD50 double strand break repair protein)

Kinase: PI4KA (phosphatidylinositol 4-kinase alpha)
